pseudobulbar palsy
Homo sapiens, Harmonizome dataset DISEASES Text-mining Gene-Disease Association Evidence Scores

Set type: disease
Association: gene-disease associations from automated text-mining of biomedical literature
Measurement: association by text-mining

Genes (32):
NOTCH3, NOTCH4, SRPX2, ARFGEF2, KIFBP, RAB3GAP1, ADGRG1, EMX2, SPART, HSH2D, DCX, YWHAE, CST3, TARDBP, VLDLR, PAFAH1B1, TUBA1A, RELN, RNASE2, GFAP, SDHB, TTR, PIDD1, F2R, PAX6,
GRN, PMP22, FLNA, FUS, COL18A1, MAOB, COMT
